Organism: Homo sapiens
Source: Harmonizome dataset GO Biological Process Annotations 2025
Set type: biological process
Association: gene-biological process associations from curated gene annotations
Measurement: association by literature curation

Genes (32):
- KLRC2 (killer cell lectin like receptor C2)
- KLRD1 (killer cell lectin like receptor D1)
- CD2 (CD2 molecule)
- VAV1 (vav guanine nucleotide exchange factor 1)
- CLEC2A (C-type lectin domain family 2 member A)
- RAET1E (retinoic acid early transcript 1E)
- PIK3CB (phosphatidylinositol-4,5-bisphosphate 3-kinase catalytic subunit beta)
- ULBP2 (UL16 binding protein 2)
- LYST (lysosomal trafficking regulator)
- NKG7 (natural killer cell granule protein 7)
- GRB2 (growth factor receptor bound protein 2)
- HCST (hematopoietic cell signal transducer)
- CD226 (CD226 molecule)
- TYROBP (transmembrane immune signaling adaptor TYROBP)
- ARL8B (ARF like GTPase 8B)
- ULBP1 (UL16 binding protein 1)
- FCGR3B (Fc gamma receptor IIIb)
- TUBB4B (tubulin beta 4B class IVb)
- KLRK1 (killer cell lectin like receptor K1)
- PIK3R1 (phosphoinositide-3-kinase regulatory subunit 1)
- PLEKHM2 (pleckstrin homology and RUN domain containing M2)
- SLAMF7 (SLAM family member 7)
- RAET1G (retinoic acid early transcript 1G)
- KIR3DL1 (killer cell immunoglobulin like receptor, three Ig domains and long cytoplasmic tail 1)
- MICA (MHC class I polypeptide-related sequence A)
- NECTIN2 (nectin cell adhesion molecule 2)
- KIF5B (kinesin family member 5B)
- CEBPG (CCAAT enhancer binding protein gamma)
- TUBB (tubulin beta class I)
- PVR (PVR cell adhesion molecule)
- ULBP3 (UL16 binding protein 3)
- GZMB (granzyme B)

Gene list: natural killer cell mediated immunity
The promotion of an immune response by natural killer cells through direct recognition of target cells or through the release of cytokines. (Gene Ontology, GO_0002228)
Link: http://amigo.geneontology.org/amigo/term/GO:0002228
